Organism: Homo sapiens
Source: GenCC gene-disease validity submissions

Genes (1):
- CHUK (component of inhibitor of nuclear factor kappa B kinase complex): moderate (autosomal recessive, Ambry Genetics); moderate (autosomal recessive, ClinGen) PMID:29523099 PMID:34533979

Disease: Bartsocas-Papas syndrome 2
Identifier: MONDO:0859154
